Organism: Drosophila melanogaster
Source: Alliance of Genome Resources disease annotations
Evidence codes: IEA electronic annotation

Associated genes (1):
- oc (ocelliless): implicated via orthology, IEA based on OTX2 (Hsa)

Disease: syndromic microphthalmia 5
A syndromic microphthalmia characterized by unilateral or bilateral microphthalmia or clinical anophthalmia and variable additional features that has material basis in heterozygous mutation in the OTX2 gene on chromosome 14q22.3.
Identifier: DOID:0111806
Synonyms: ANOPHTHALMIA-MICROPHTHALMIA SYNDROME; MCOPS5; MCOPS5 RETINAL DYSTROPHY, EARLY-ONSET, WITH OR WITHOUT PITUITARY DYSFUNCTION,; OTX2-RELATED SYNDROMIC MICROPHTHALMIA; syndromic microphthalmia/anophthalmia due to OTX2 mutation; syndromic microphthalmia type 5
Parent terms: is a autosomal dominant disease; is a syndromic microphthalmia
